Set: Reg of Mitochondrial Outer Membrane Permeabilization Involved in Apoptotic Signaling Pathway (GO:1901028)
Species: Homo sapiens
Database: Enrichr library GO Biological Process 2026
Set type: genes annotated to a Gene Ontology biological process
Resource: http://www.geneontology.org/

Genes (19):
- FZD9 (frizzled class receptor 9)
- LRRK2 (leucine rich repeat kinase 2)
- TMEM14A (transmembrane protein 14A)
- HIP1R (huntingtin interacting protein 1 related)
- HSPA1A (heat shock protein family A (Hsp70) member 1A)
- SIVA1 (SIVA1 apoptosis inducing factor)
- SLC25A5 (solute carrier family 25 member 5)
- ACAA2 (acetyl-CoA acyltransferase 2)
- ZNF205 (zinc finger protein 205)
- TMEM102 (transmembrane protein 102)
- MPV17L (MPV17 mitochondrial inner membrane protein like)
- MUL1 (mitochondrial E3 ubiquitin protein ligase 1)
- CASP6 (caspase 6)
- GSK3B (glycogen synthase kinase 3 beta)
- BCL2L1 (BCL2 like 1)
- SLC35F6 (solute carrier family 35 member F6)
- BOK (BCL2 family apoptosis regulator BOK)
- GSK3A (glycogen synthase kinase 3 alpha)
- BAK1 (BCL2 antagonist/killer 1)
